Organism: Danio rerio
Source: Gene Ontology annotations
Aspect: molecular function
Evidence codes: IBA biological aspect of ancestor; IDA direct assay; IEA electronic annotation

Genes annotated directly (5):
- gabrb2a (gamma-aminobutyric acid type A receptor subunit beta2a): contributes to, IDA PMID:30580138; IBA
- gabra1 (gamma-aminobutyric acid type A receptor subunit alpha1): contributes to, IDA PMID:30580138
- gabrg2 (gamma-aminobutyric acid type A receptor subunit gamma2): contributes to, IDA PMID:30580138
- gabrz (gamma-aminobutyric acid type A receptor subunit zeta): enables, IEA
- gabrp (gamma-aminobutyric acid type A receptor subunit pi): enables, IEA

Genes annotated directly: contributes to, IBA (7):
gabrb3, gabrr1, gabrr3b, gabrd, gabrb4, gabrb1, gabrr2a

GO term: GABA-gated chloride ion channel activity
Enables the transmembrane transfer of a chloride ion by a channel that opens when GABA has been bound by the channel complex or one of its constituent parts.
Identifier: GO:0022851
Parent terms: is a chloride channel activity; is a transmitter-gated monoatomic ion channel activity; is a ligand-gated monoatomic anion channel activity
